# GO0030669 clathrin coated endocytic vesicle membrane

Organism: Homo sapiens
Source: miEAA, miRWalk GO mature

microRNAs (37):
- hsa-miR-1-3p
- hsa-miR-1229-3p
- hsa-miR-26b-5p
- hsa-miR-19b-3p
- hsa-miR-877-3p
- hsa-miR-122-5p
- hsa-miR-23b-3p
- hsa-miR-744-5p
- hsa-miR-484
- hsa-miR-99a-5p
- hsa-miR-330-3p
- hsa-miR-124-3p
- hsa-let-7e-5p
- hsa-miR-34a-5p
- hsa-miR-615-3p
- hsa-miR-4326
- hsa-miR-106b-5p
- hsa-miR-26b-3p
- hsa-miR-503-5p
- hsa-miR-149-5p
- hsa-miR-92a-3p
- hsa-miR-335-5p
- hsa-miR-16-5p
- hsa-miR-1226-3p
- hsa-miR-128-3p
- hsa-miR-99a-3p
- hsa-miR-532-3p
- hsa-miR-423-3p
- hsa-miR-130a-3p
- hsa-miR-130b-3p
- hsa-let-7b-5p
- hsa-miR-93-5p
- hsa-miR-155-5p
- hsa-miR-30a-5p
- hsa-miR-224-5p
- hsa-miR-92b-3p
- hsa-miR-15b-5p
